Csl-notch-mastermind transcription factor complex (CNM)
Drosophila melanogaster, FlyBase gene groups

Identifier: FBgg0001066

Members (3):
- mam (mastermind)
- N (Notch)
- Su(H) (Suppressor of Hairless)
